Set: MP_ABNORMAL_AMYGDALA_MORPHOLOGY
Species: Mus musculus
Database: MSigDB 2026.2.Mm, Mammalian Phenotype Ontology
Description: any structural anomaly of the almond-shaped body of basal nuclei anterior to the inferior horn of the lateral ventricle of the brain, within the temporal lobe; this area is involved in aggression and fear responses
Exact source: MP:0000818

Members (15):
Agtr1a, Agtr2, Atp1a2, Faah, Gm2a, Manba, Naglu, Nr2e1, Ntrk2, Shank3, Slc9a6, Slitrk4, Tbr1, Trim67, Zic2
